MAPK8IP1
Homo sapiens, miEAA, miRTarBase mature

microRNAs (4):
hsa-miR-10a-5p hsa-miR-191-3p hsa-miR-346 hsa-miR-412-3p
